multivesicular body (GO:0005771)
Homo sapiens, miEAA, GO Annotations indirect mature

microRNAs (426):
hsa-let-7b-5p, hsa-miR-1-3p, hsa-miR-100-3p, hsa-miR-103a-2-5p, hsa-miR-106a-5p, hsa-miR-106b-5p, hsa-miR-107, hsa-miR-10a-5p, hsa-miR-10b-5p, hsa-miR-1185-5p, hsa-miR-1199-5p, hsa-miR-122-5p, hsa-miR-1225-3p, hsa-miR-1228-5p, hsa-miR-1229-3p, hsa-miR-122b-5p, hsa-miR-1233-3p, hsa-miR-1237-5p, hsa-miR-124-3p, hsa-miR-1245b-5p, hsa-miR-1247-3p, hsa-miR-1256, hsa-miR-125b-5p, hsa-miR-126-5p, hsa-miR-1264,
hsa-miR-1267, hsa-miR-127-5p, hsa-miR-1273c, hsa-miR-1273h-5p, hsa-miR-1275, hsa-miR-1279, hsa-miR-128-3p, hsa-miR-1281, hsa-miR-1285-5p, hsa-miR-1289, hsa-miR-129-5p, hsa-miR-1292-3p, hsa-miR-1299, hsa-miR-1303, hsa-miR-1304-3p, hsa-miR-1304-5p, hsa-miR-130a-3p, hsa-miR-130b-3p, hsa-miR-1323, hsa-miR-133a-3p, hsa-miR-133b, hsa-miR-1343-3p, hsa-miR-141-5p, hsa-miR-143-3p, hsa-miR-143-5p,
hsa-miR-1468-3p, hsa-miR-149-3p, hsa-miR-155-5p, hsa-miR-15a-5p, hsa-miR-15b-5p, hsa-miR-16-1-3p, hsa-miR-16-5p, hsa-miR-17-5p, hsa-miR-181a-5p, hsa-miR-181b-5p, hsa-miR-181c-5p, hsa-miR-181d-5p, hsa-miR-1827, hsa-miR-183-3p, hsa-miR-185-5p, hsa-miR-186-5p, hsa-miR-1915-3p, hsa-miR-193b-3p, hsa-miR-195-5p, hsa-miR-1976, hsa-miR-199a-3p, hsa-miR-199b-3p, hsa-miR-19a-3p, hsa-miR-19b-3p, hsa-miR-20a-5p,
hsa-miR-20b-5p, hsa-miR-216a-3p, hsa-miR-217-5p, hsa-miR-22-3p, hsa-miR-222-5p, hsa-miR-223-3p, hsa-miR-2276-3p, hsa-miR-23a-5p, hsa-miR-23b-5p, hsa-miR-24-3p, hsa-miR-2467-3p, hsa-miR-2682-3p, hsa-miR-26b-5p, hsa-miR-27a-3p, hsa-miR-27b-3p, hsa-miR-296-3p, hsa-miR-298, hsa-miR-29a-3p, hsa-miR-29b-3p, hsa-miR-29c-3p, hsa-miR-301a-3p, hsa-miR-301b-3p, hsa-miR-3065-3p, hsa-miR-30a-5p, hsa-miR-30b-3p,
hsa-miR-30c-1-3p, hsa-miR-30c-2-3p, hsa-miR-31-3p, hsa-miR-3117-5p, hsa-miR-3122, hsa-miR-3129-5p, hsa-miR-3135b, hsa-miR-3142, hsa-miR-3149, hsa-miR-3173-3p, hsa-miR-3176, hsa-miR-3182, hsa-miR-3184-3p, hsa-miR-3187-3p, hsa-miR-3190-5p, hsa-miR-3192-5p, hsa-miR-3198, hsa-miR-3200-3p, hsa-miR-320a-3p, hsa-miR-328-3p, hsa-miR-330-3p, hsa-miR-331-3p, hsa-miR-335-5p, hsa-miR-339-5p, hsa-miR-33a-5p,
hsa-miR-340-5p, hsa-miR-34b-3p, hsa-miR-34c-3p, hsa-miR-3606-5p, hsa-miR-3613-3p, hsa-miR-3614-5p, hsa-miR-3617-3p, hsa-miR-3622a-3p, hsa-miR-3622b-3p, hsa-miR-3646, hsa-miR-3652, hsa-miR-3658, hsa-miR-3662, hsa-miR-3665, hsa-miR-3666, hsa-miR-3671, hsa-miR-3672, hsa-miR-3678-3p, hsa-miR-3679-5p, hsa-miR-3680-3p, hsa-miR-3680-5p, hsa-miR-3681-3p, hsa-miR-3683, hsa-miR-3689a-3p, hsa-miR-3689b-3p,
hsa-miR-3689c, hsa-miR-3689d, hsa-miR-369-3p, hsa-miR-3692-3p, hsa-miR-3713, hsa-miR-371b-5p, hsa-miR-373-5p, hsa-miR-374b-5p, hsa-miR-374c-5p, hsa-miR-377-3p, hsa-miR-377-5p, hsa-miR-383-3p, hsa-miR-384, hsa-miR-3912-5p, hsa-miR-3913-5p, hsa-miR-3922-3p, hsa-miR-3924, hsa-miR-3926, hsa-miR-3929, hsa-miR-3934-5p, hsa-miR-3943, hsa-miR-3977, hsa-miR-3978, hsa-miR-421, hsa-miR-424-5p,
hsa-miR-4262, hsa-miR-4279, hsa-miR-4281, hsa-miR-4283, hsa-miR-4294, hsa-miR-4295, hsa-miR-4303, hsa-miR-4309, hsa-miR-4311, hsa-miR-432-5p, hsa-miR-4323, hsa-miR-4324, hsa-miR-4329, hsa-miR-4418, hsa-miR-4421, hsa-miR-4422, hsa-miR-4423-5p, hsa-miR-4430, hsa-miR-4433a-3p, hsa-miR-4436b-5p, hsa-miR-4437, hsa-miR-4452, hsa-miR-4468, hsa-miR-4473, hsa-miR-4478,
hsa-miR-4485-5p, hsa-miR-4488, hsa-miR-450a-1-3p, hsa-miR-450a-5p, hsa-miR-450b-5p, hsa-miR-4519, hsa-miR-4529-5p, hsa-miR-4534, hsa-miR-454-3p, hsa-miR-455-3p, hsa-miR-4635, hsa-miR-4640-5p, hsa-miR-4649-3p, hsa-miR-4659a-3p, hsa-miR-4659b-3p, hsa-miR-4665-5p, hsa-miR-4671-3p, hsa-miR-4676-5p, hsa-miR-4684-5p, hsa-miR-4693-3p, hsa-miR-4696, hsa-miR-4697-3p, hsa-miR-4697-5p, hsa-miR-4698, hsa-miR-4707-3p,
hsa-miR-4708-5p, hsa-miR-4722-3p, hsa-miR-4722-5p, hsa-miR-4726-3p, hsa-miR-4726-5p, hsa-miR-4728-5p, hsa-miR-4756-3p, hsa-miR-4768-3p, hsa-miR-4770, hsa-miR-4778-3p, hsa-miR-4795-3p, hsa-miR-4797-5p, hsa-miR-484, hsa-miR-485-5p, hsa-miR-493-5p, hsa-miR-497-5p, hsa-miR-498-5p, hsa-miR-499b-5p, hsa-miR-5008-5p, hsa-miR-500a-3p, hsa-miR-500b-3p, hsa-miR-504-3p, hsa-miR-505-3p, hsa-miR-505-5p, hsa-miR-507,
hsa-miR-509-3-5p, hsa-miR-509-5p, hsa-miR-513c-5p, hsa-miR-514b-5p, hsa-miR-5186, hsa-miR-518c-5p, hsa-miR-5197-5p, hsa-miR-519a-3p, hsa-miR-519b-3p, hsa-miR-519c-3p, hsa-miR-519d-3p, hsa-miR-520d-5p, hsa-miR-524-5p, hsa-miR-526b-3p, hsa-miR-541-3p, hsa-miR-544a, hsa-miR-544b, hsa-miR-548ae-3p, hsa-miR-548ah-3p, hsa-miR-548aj-3p, hsa-miR-548aj-5p, hsa-miR-548am-3p, hsa-miR-548aq-3p, hsa-miR-548aw, hsa-miR-548c-3p,
hsa-miR-548e-5p, hsa-miR-548f-5p, hsa-miR-548g-5p, hsa-miR-548j-3p, hsa-miR-548m, hsa-miR-548o-3p, hsa-miR-548s, hsa-miR-548x-3p, hsa-miR-548x-5p, hsa-miR-551b-5p, hsa-miR-555, hsa-miR-557, hsa-miR-5571-3p, hsa-miR-5582-3p, hsa-miR-5584-5p, hsa-miR-5586-3p, hsa-miR-5587-5p, hsa-miR-5589-3p, hsa-miR-5693, hsa-miR-5698, hsa-miR-5699-3p, hsa-miR-575, hsa-miR-591, hsa-miR-593-3p, hsa-miR-6069,
hsa-miR-607, hsa-miR-6086, hsa-miR-6088, hsa-miR-6089, hsa-miR-6128, hsa-miR-6134, hsa-miR-615-3p, hsa-miR-616-5p, hsa-miR-617, hsa-miR-619-3p, hsa-miR-628-3p, hsa-miR-628-5p, hsa-miR-6499-3p, hsa-miR-6500-3p, hsa-miR-6501-5p, hsa-miR-6502-3p, hsa-miR-6504-3p, hsa-miR-6508-3p, hsa-miR-6509-3p, hsa-miR-6511b-5p, hsa-miR-6513-5p, hsa-miR-6514-5p, hsa-miR-6515-3p, hsa-miR-6516-5p, hsa-miR-653-5p,
hsa-miR-654-5p, hsa-miR-655-3p, hsa-miR-657, hsa-miR-660-3p, hsa-miR-664a-3p, hsa-miR-665, hsa-miR-6722-5p, hsa-miR-6727-3p, hsa-miR-6732-3p, hsa-miR-6740-3p, hsa-miR-6742-3p, hsa-miR-6747-3p, hsa-miR-6748-3p, hsa-miR-675-5p, hsa-miR-6751-3p, hsa-miR-6751-5p, hsa-miR-676-5p, hsa-miR-6760-3p, hsa-miR-6764-5p, hsa-miR-6765-3p, hsa-miR-6765-5p, hsa-miR-6769a-3p, hsa-miR-6777-3p, hsa-miR-6779-5p, hsa-miR-6780a-5p,
hsa-miR-6781-3p, hsa-miR-6783-3p, hsa-miR-6785-5p, hsa-miR-6788-5p, hsa-miR-6791-3p, hsa-miR-6795-3p, hsa-miR-6799-5p, hsa-miR-6803-5p, hsa-miR-6807-3p, hsa-miR-6807-5p, hsa-miR-6808-5p, hsa-miR-6811-5p, hsa-miR-6818-3p, hsa-miR-6819-3p, hsa-miR-6822-3p, hsa-miR-6826-3p, hsa-miR-6829-3p, hsa-miR-6835-3p, hsa-miR-6838-5p, hsa-miR-6840-3p, hsa-miR-6846-5p, hsa-miR-6847-5p, hsa-miR-6848-5p, hsa-miR-6849-3p, hsa-miR-6851-5p,
hsa-miR-6852-5p, hsa-miR-6864-3p, hsa-miR-6866-5p, hsa-miR-6873-5p, hsa-miR-6877-3p, hsa-miR-6880-5p, hsa-miR-6883-5p, hsa-miR-6884-5p, hsa-miR-6887-3p, hsa-miR-6890-3p, hsa-miR-6891-5p, hsa-miR-6893-5p, hsa-miR-6895-3p, hsa-miR-7106-5p, hsa-miR-7108-3p, hsa-miR-7109-5p, hsa-miR-7152-5p, hsa-miR-7153-3p, hsa-miR-7159-5p, hsa-miR-7160-5p, hsa-miR-7162-3p, hsa-miR-744-3p, hsa-miR-760, hsa-miR-770-5p, hsa-miR-7847-3p,
hsa-miR-7850-5p, hsa-miR-7851-3p, hsa-miR-7854-3p, hsa-miR-7975, hsa-miR-7976, hsa-miR-7977, hsa-miR-8055, hsa-miR-8057, hsa-miR-8064, hsa-miR-8070, hsa-miR-8082, hsa-miR-873-3p, hsa-miR-875-3p, hsa-miR-877-3p, hsa-miR-877-5p, hsa-miR-887-5p, hsa-miR-888-5p, hsa-miR-9-5p, hsa-miR-92a-1-5p, hsa-miR-92a-3p, hsa-miR-92b-3p, hsa-miR-93-5p, hsa-miR-936, hsa-miR-939-3p, hsa-miR-940,
hsa-miR-98-5p
